Disease: microcephaly 26, primary, autosomal dominant
Species: Homo sapiens
Database: GenCC gene-disease validity submissions
Identifier: MONDO:0030928

Genes (1):
- LMNB1 (lamin B1): strong (autosomal dominant, Labcorp Genetics (formerly Invitae)) PMID:32910914; definitive (autosomal dominant, G2P) PMID:32910914 PMID:33033404; strong (autosomal dominant, PanelApp Australia) PMID:16951681 PMID:19151023; definitive (autosomal dominant, ClinGen) PMID:15232008 PMID:21976703
